Transcription factor: ZNF449 (zinc finger protein 449)
Species: Homo sapiens
Database: ChEA3 tissue library, muscle
Content: genes co-expressed with the factor in samples of this tissue

Co-expressed genes (300):
FGFR1OP2, ANKRD13C, DCUN1D4, PPP4R3B, THOC2, CETN3, SRSF11, DCAF17, MFSD8, FAM76B, CCDC14, ACAD11, TASOR, DDX17, LUC7L3, PIBF1, PAXBP1, ZNF280C, APPBP2, BTN2A2, TTC14, ZSCAN23, CEP120, SIKE1, MINDY3,
PMS1, SMARCAD1, RBM26, CREBZF, TUBE1, CEP57, IFT80, LRRC40, ZNF182, TRMT10A, CEP290, FMR1, ARL13B, SMAD5, BTAF1, WDR48, ZMYM1, LRCH2, ATP11C, METTL14, PRPF39, BCLAF1, U2SURP, SLC27A2, TPR,
SF3B1, ETAA1, TTC3, PNISR, PPWD1, SUZ12, LYSMD3, C9, ZC3H11A, ELMOD2, C8orf44-SGK3, G2E3, PHF6, EIF3E, RBM5, ARGLU1, SACM1L, XXBAC-BPG248L24.12, SPIN3, NEMP2, CR1L, TIPRL, COMMD2, TEFM, MTERF2,
CSNK1G3, NUDT21, HPCA, FAM199X, CTD-2213F21.1, CD46, AHSA2P, PTAR1, BBS10, POT1, HACE1, RPL26, DNAI7, THAP12P7, IP6K2, ZDHHC17, PRP4K, TIA1, FAF2, LZTFL1, LPGAT1, PRSS57, WSB1, ZNF155, EIF2S3,
HBZ, ZNF84, MOSPD1, POLI, ZBED8L, ZBTB41, SRSF10, TCEAL8, WDR11, RBBP8, KIAA1586, ZNF260, C2CD5, TRPC1, HMGN1, RP11-347H15.2, ZNF354A, RP11-318A15.7, GPR180, FAR1, NHLRC3, RPL4, GSTA9P, RP11-589N15.1, CGGBP1,
NSD3, SMARCA1, RETN, BBS7, SLC16A14, VN2R19P, TMCC1P1, RP11-342F17.2, ZRANB2, MSGN1, MIB1, ZBTB33, AC006427.2, FRS2, OR7E148P, CREB1, TRIQK, LONRF2P2, RP1-261G23.4, PRPF40A, RP11-259P6.3, EXOC5P1, ZNF146, RP5-874C20.8, ANKRD49,
H2BP2, NEK1, DNAJB5P1, PCMTD1P7, MARK3P3, RP5-1132H15.3, F9, TRGV10, RP11-1K3.1, CYP2D7, UFM1, SOWAHA, COG6, RP11-511I11.1, FRMPD2B, ZNF112, ZNF24, ETNK1, RAB11A, ZBED8, PABPC5, TMEM41B, LCA5, SLC10A7, ZNF223,
SCGN, BROX, PPP4R2, CAPSL, CEP162, RBBP9, ARID4B, XPO1, RAB11FIP2, ASB7, WDR44, RBM39, ZNF12, CAAP1, NECAP1, ZNF227, BBS12, PRKAA1, RPS3P7, ZNF582, PSIP1, RYK, PRRC1, AC010522.1, TOPORS,
HLTF, SASS6, PRKD3, MTX3, EPRS1, P2RY12, RP11-567M21.3, RP11-488L18.4, RPL5, CPNE3, SLC25A36, SLC35B4, ELP2, USP48, GYPB, FDXACB1, HAUS6, CYP2C8, SMC6, MANEA, KRCC1, CHST8, PMS2P2, GXYLT1, FRMD7,
TBC1D23, FIG4, PIK3C2A, TBCEL, ARL1, AD000671.6, CD80, DMTF1, CMTR2, ARB2A, IMPACT, SLC39A9, GLCE, VHL, UST, RAP2C, UBXN4, RP11-490K7.4, AL358852.1, AP1AR, B3GLCT, KIF3A, ZNF879, SMC4, PPP4R1L,
CCDC102B, RP11-301M17.1, PLEKHA8, RBAK-RBAKDN, GSTM3P1, SMIM21, TBL1XR1, CUL4B, C19orf81, PIGK, PDCD6IP, CFAP97, RCCD1, SDR16C5, LRRCC1, RIMOC1, DYNC2H1, CLHC1, ERI2, ANAPC4, UBTFL11, POLD3, KLHL9, SUDS3, STAM2,
CNOT6, FPGT, CDC23, ATF2, KLHL35, OFD1, FOXD4L1, SEPTIN7P3, NEMP1, ARL6, C2CD4B, IFT56, RP6-24A23.6, CTDSPL2, PDS5A, RP11-475E11.9, TMEM263, ORMDL1, HDX, AP3M2, MORF4L2, RFESD, TMTC3, CEP44, ARFIP1
